GO term: GDP-L-fucose synthase activity
Species: Mus musculus
Database: Gene Ontology annotations
Description: Catalysis of the reaction: GDP-L-fucose + NAD+ = GDP-4-dehydro-6-deoxy-D-mannose + NADH + H+.
Identifier: GO:0050577
Parent terms: is a oxidoreductase activity, acting on the CH-OH group of donors, NAD or NADP as acceptor
Aspect: molecular function
Evidence codes: IBA biological aspect of ancestor; IDA direct assay; IEA electronic annotation; IMP mutant phenotype; ISO sequence orthology; ISS sequence or structural similarity

Genes annotated directly (1):
- Gfus (GDP-L-fucose synthase): enables, IMP (part of 'de novo' GDP-L-fucose biosynthetic process) PMID:12186857; IDA (occurs in cytosol) PMID:29033318; IEA; ISS; 2 more
